Gene set: striated muscle cell differentiation (GO:0051146)
Species: Caenorhabditis elegans
Database: WormEnrichr library GO Biological Process GeneRIF
Set type: genes linked to the term through PubMed papers that mention both

Genes (9):
- cdk-1 (Cyclin-dependent kinase 1)
- ceh-19 (Homeobox protein ceh-19)
- ceh-34 (Homeobox protein ceh-34)
- egl-15 (Myoblast growth factor receptor egl-15;receptor protein-tyrosine kinase)
- eya-1 (Protein phosphatase eya-1)
- nfm-1 (FERM domain-containing protein)
- sem-2 (Transcription factor sem-2)
- spd-2 (Spindle-defective protein 2)
- unc-40 (Netrin receptor unc-40)
